M.vlp
Caenorhabditis elegans, WormBase anatomy annotations

post-embryonic cell of pedigree M.vlp

Identifier: WBbt:0007182
Parent terms: is a post-embryonic cell

Genes expressed here (4):
- fozi-1 (Formin-homology and zinc finger domains protein 1): WBPaper00028855
- hlh-8 (Twist-related protein): WBPaper00003174
- lin-12 (lin-12/Notch intracellular domain): WBPaper00002277
- mls-2 (Homeobox protein mls-2): WBPaper00026712
